regulation of cell shape (GO:0008360)
Homo sapiens, miEAA, GO Annotations indirect mature

microRNAs (1473):
hsa-let-7a-2-3p, hsa-let-7a-3p, hsa-let-7a-5p, hsa-let-7b-3p, hsa-let-7b-5p, hsa-let-7c-3p, hsa-let-7c-5p, hsa-let-7d-5p, hsa-let-7e-5p, hsa-let-7f-1-3p, hsa-let-7f-5p, hsa-let-7g-3p, hsa-let-7g-5p, hsa-let-7i-5p, hsa-miR-1-3p, hsa-miR-1-5p, hsa-miR-100-3p, hsa-miR-100-5p, hsa-miR-101-3p, hsa-miR-101-5p, hsa-miR-103a-2-5p, hsa-miR-103a-3p, hsa-miR-103b, hsa-miR-105-5p, hsa-miR-106a-3p,
hsa-miR-106a-5p, hsa-miR-106b-3p, hsa-miR-106b-5p, hsa-miR-107, hsa-miR-10a-5p, hsa-miR-10b-3p, hsa-miR-10b-5p, hsa-miR-1178-3p, hsa-miR-1178-5p, hsa-miR-1179, hsa-miR-1180-3p, hsa-miR-1183, hsa-miR-1184, hsa-miR-1185-5p, hsa-miR-1193, hsa-miR-1202, hsa-miR-1205, hsa-miR-1207-3p, hsa-miR-1207-5p, hsa-miR-1208, hsa-miR-122-3p, hsa-miR-122-5p, hsa-miR-1224-3p, hsa-miR-1225-3p, hsa-miR-1225-5p,
hsa-miR-1226-3p, hsa-miR-1226-5p, hsa-miR-1227-3p, hsa-miR-1227-5p, hsa-miR-1228-3p, hsa-miR-1228-5p, hsa-miR-1229-3p, hsa-miR-1233-5p, hsa-miR-1234-3p, hsa-miR-1236-3p, hsa-miR-1237-3p, hsa-miR-1237-5p, hsa-miR-1238-3p, hsa-miR-124-3p, hsa-miR-1244, hsa-miR-1246, hsa-miR-1247-3p, hsa-miR-1248, hsa-miR-1249-5p, hsa-miR-1250-3p, hsa-miR-1251-3p, hsa-miR-1251-5p, hsa-miR-1252-3p, hsa-miR-1252-5p, hsa-miR-1253,
hsa-miR-1255a, hsa-miR-1255b-5p, hsa-miR-1257, hsa-miR-125a-3p, hsa-miR-125a-5p, hsa-miR-125b-5p, hsa-miR-126-3p, hsa-miR-126-5p, hsa-miR-1260b, hsa-miR-1262, hsa-miR-1264, hsa-miR-1266-3p, hsa-miR-1267, hsa-miR-127-5p, hsa-miR-1270, hsa-miR-1271-3p, hsa-miR-1271-5p, hsa-miR-1273h-3p, hsa-miR-1273h-5p, hsa-miR-1276, hsa-miR-1277-5p, hsa-miR-1279, hsa-miR-128-1-5p, hsa-miR-128-2-5p, hsa-miR-128-3p,
hsa-miR-1281, hsa-miR-1283, hsa-miR-1285-3p, hsa-miR-1287-5p, hsa-miR-1288-3p, hsa-miR-1289, hsa-miR-129-1-3p, hsa-miR-129-2-3p, hsa-miR-129-5p, hsa-miR-1290, hsa-miR-1291, hsa-miR-1292-3p, hsa-miR-1292-5p, hsa-miR-1293, hsa-miR-1294, hsa-miR-1295a, hsa-miR-1296-5p, hsa-miR-1297, hsa-miR-1301-3p, hsa-miR-1302, hsa-miR-1304-3p, hsa-miR-1305, hsa-miR-1306-5p, hsa-miR-1307-3p, hsa-miR-1307-5p,
hsa-miR-130a-3p, hsa-miR-130a-5p, hsa-miR-130b-3p, hsa-miR-130b-5p, hsa-miR-132-3p, hsa-miR-1321, hsa-miR-1324, hsa-miR-133a-3p, hsa-miR-134-5p, hsa-miR-1343-3p, hsa-miR-1343-5p, hsa-miR-135a-5p, hsa-miR-135b-3p, hsa-miR-136-5p, hsa-miR-137-3p, hsa-miR-138-2-3p, hsa-miR-138-5p, hsa-miR-139-3p, hsa-miR-140-5p, hsa-miR-141-5p, hsa-miR-142-3p, hsa-miR-142-5p, hsa-miR-143-3p, hsa-miR-143-5p, hsa-miR-144-3p,
hsa-miR-145-3p, hsa-miR-145-5p, hsa-miR-1468-3p, hsa-miR-1469, hsa-miR-146a-3p, hsa-miR-146a-5p, hsa-miR-146b-3p, hsa-miR-146b-5p, hsa-miR-1470, hsa-miR-1471, hsa-miR-147a, hsa-miR-148b-3p, hsa-miR-149-3p, hsa-miR-149-5p, hsa-miR-150-5p, hsa-miR-151a-5p, hsa-miR-151b, hsa-miR-153-3p, hsa-miR-153-5p, hsa-miR-1537-3p, hsa-miR-154-3p, hsa-miR-155-3p, hsa-miR-155-5p, hsa-miR-1587, hsa-miR-15a-5p,
hsa-miR-15b-3p, hsa-miR-15b-5p, hsa-miR-16-1-3p, hsa-miR-16-5p, hsa-miR-17-3p, hsa-miR-17-5p, hsa-miR-181a-5p, hsa-miR-181b-5p, hsa-miR-181c-5p, hsa-miR-181d-5p, hsa-miR-182-5p, hsa-miR-1827, hsa-miR-183-3p, hsa-miR-183-5p, hsa-miR-184, hsa-miR-185-3p, hsa-miR-185-5p, hsa-miR-186-3p, hsa-miR-186-5p, hsa-miR-187-5p, hsa-miR-188-5p, hsa-miR-18a-3p, hsa-miR-18a-5p, hsa-miR-1909-3p, hsa-miR-190a-3p,
hsa-miR-1910-3p, hsa-miR-1914-3p, hsa-miR-1914-5p, hsa-miR-1915-3p, hsa-miR-192-5p, hsa-miR-193a-3p, hsa-miR-193b-3p, hsa-miR-193b-5p, hsa-miR-194-5p, hsa-miR-195-5p, hsa-miR-196a-3p, hsa-miR-196a-5p, hsa-miR-196b-5p, hsa-miR-197-3p, hsa-miR-1972, hsa-miR-1976, hsa-miR-199a-3p, hsa-miR-199a-5p, hsa-miR-199b-5p, hsa-miR-19a-3p, hsa-miR-19a-5p, hsa-miR-19b-1-5p, hsa-miR-19b-2-5p, hsa-miR-19b-3p, hsa-miR-200a-3p,
hsa-miR-200a-5p, hsa-miR-200b-3p, hsa-miR-200b-5p, hsa-miR-200c-3p, hsa-miR-202-3p, hsa-miR-203a-3p, hsa-miR-203a-5p, hsa-miR-204-3p, hsa-miR-204-5p, hsa-miR-205-3p, hsa-miR-205-5p, hsa-miR-2054, hsa-miR-206, hsa-miR-208a-3p, hsa-miR-208b-3p, hsa-miR-20a-5p, hsa-miR-20b-5p, hsa-miR-21-5p, hsa-miR-211-3p, hsa-miR-211-5p, hsa-miR-2110, hsa-miR-2114-5p, hsa-miR-2115-3p, hsa-miR-2115-5p, hsa-miR-2116-3p,
hsa-miR-212-3p, hsa-miR-212-5p, hsa-miR-214-3p, hsa-miR-214-5p, hsa-miR-215-5p, hsa-miR-216a-3p, hsa-miR-216b-3p, hsa-miR-216b-5p, hsa-miR-218-1-3p, hsa-miR-218-5p, hsa-miR-219b-3p, hsa-miR-22-3p, hsa-miR-221-3p, hsa-miR-222-3p, hsa-miR-222-5p, hsa-miR-223-3p, hsa-miR-223-5p, hsa-miR-224-3p, hsa-miR-224-5p, hsa-miR-2276-3p, hsa-miR-2276-5p, hsa-miR-2278, hsa-miR-2355-3p, hsa-miR-23a-3p, hsa-miR-23b-3p,
hsa-miR-23c, hsa-miR-24-3p, hsa-miR-2467-3p, hsa-miR-2467-5p, hsa-miR-25-3p, hsa-miR-25-5p, hsa-miR-2681-3p, hsa-miR-2681-5p, hsa-miR-2682-5p, hsa-miR-26a-5p, hsa-miR-26b-5p, hsa-miR-27a-3p, hsa-miR-27b-3p, hsa-miR-2909, hsa-miR-296-5p, hsa-miR-297, hsa-miR-298, hsa-miR-299-3p, hsa-miR-299-5p, hsa-miR-29a-3p, hsa-miR-29b-2-5p, hsa-miR-29b-3p, hsa-miR-29c-3p, hsa-miR-300, hsa-miR-301a-3p,
hsa-miR-301b-3p, hsa-miR-302a-3p, hsa-miR-302b-3p, hsa-miR-302c-3p, hsa-miR-302c-5p, hsa-miR-302d-3p, hsa-miR-302e, hsa-miR-302f, hsa-miR-3065-5p, hsa-miR-3074-5p, hsa-miR-30a-3p, hsa-miR-30a-5p, hsa-miR-30b-3p, hsa-miR-30b-5p, hsa-miR-30c-1-3p, hsa-miR-30c-2-3p, hsa-miR-30c-5p, hsa-miR-30d-3p, hsa-miR-30d-5p, hsa-miR-30e-3p, hsa-miR-30e-5p, hsa-miR-31-3p, hsa-miR-31-5p, hsa-miR-3116, hsa-miR-3117-5p,
hsa-miR-3118, hsa-miR-3120-3p, hsa-miR-3121-3p, hsa-miR-3122, hsa-miR-3124-3p, hsa-miR-3126-5p, hsa-miR-3127-5p, hsa-miR-3130-3p, hsa-miR-3133, hsa-miR-3134, hsa-miR-3135a, hsa-miR-3135b, hsa-miR-3136-3p, hsa-miR-3136-5p, hsa-miR-3137, hsa-miR-3140-3p, hsa-miR-3140-5p, hsa-miR-3143, hsa-miR-3144-5p, hsa-miR-3145-5p, hsa-miR-3148, hsa-miR-3150a-3p, hsa-miR-3150b-3p, hsa-miR-3151-5p, hsa-miR-3152-5p,
hsa-miR-3154, hsa-miR-3155a, hsa-miR-3155b, hsa-miR-3157-3p, hsa-miR-3157-5p, hsa-miR-3159, hsa-miR-3160-3p, hsa-miR-3163, hsa-miR-3164, hsa-miR-3165, hsa-miR-3166, hsa-miR-3167, hsa-miR-3173-3p, hsa-miR-3174, hsa-miR-3175, hsa-miR-3176, hsa-miR-3178, hsa-miR-3179, hsa-miR-3183, hsa-miR-3184-3p, hsa-miR-3184-5p, hsa-miR-3185, hsa-miR-3187-5p, hsa-miR-3189-3p, hsa-miR-3190-5p,
hsa-miR-3191-3p, hsa-miR-3191-5p, hsa-miR-3192-5p, hsa-miR-3194-3p, hsa-miR-3194-5p, hsa-miR-3198, hsa-miR-3199, hsa-miR-32-5p, hsa-miR-3202, hsa-miR-320a-3p, hsa-miR-320b, hsa-miR-320c, hsa-miR-320d, hsa-miR-323b-5p, hsa-miR-324-3p, hsa-miR-324-5p, hsa-miR-326, hsa-miR-328-3p, hsa-miR-329-3p, hsa-miR-329-5p, hsa-miR-330-3p, hsa-miR-330-5p, hsa-miR-331-3p, hsa-miR-331-5p, hsa-miR-335-3p,
hsa-miR-335-5p, hsa-miR-338-3p, hsa-miR-338-5p, hsa-miR-339-5p, hsa-miR-33a-3p, hsa-miR-33a-5p, hsa-miR-33b-5p, hsa-miR-340-5p, hsa-miR-342-3p, hsa-miR-345-3p, hsa-miR-34a-5p, hsa-miR-34b-3p, hsa-miR-34b-5p, hsa-miR-34c-3p, hsa-miR-34c-5p, hsa-miR-3529-3p, hsa-miR-3529-5p, hsa-miR-3605-5p, hsa-miR-3609, hsa-miR-361-3p, hsa-miR-361-5p, hsa-miR-3612, hsa-miR-3613-3p, hsa-miR-3613-5p, hsa-miR-3614-5p,
hsa-miR-3615, hsa-miR-3616-5p, hsa-miR-3617-5p, hsa-miR-362-3p, hsa-miR-3620-5p, hsa-miR-3622a-3p, hsa-miR-3622a-5p, hsa-miR-3622b-3p, hsa-miR-3622b-5p, hsa-miR-363-3p, hsa-miR-363-5p, hsa-miR-3646, hsa-miR-3649, hsa-miR-3650, hsa-miR-3652, hsa-miR-365a-3p, hsa-miR-365b-3p, hsa-miR-3660, hsa-miR-3662, hsa-miR-3663-5p, hsa-miR-3664-3p, hsa-miR-3665, hsa-miR-3666, hsa-miR-3667-3p, hsa-miR-3667-5p,
hsa-miR-367-3p, hsa-miR-367-5p, hsa-miR-3671, hsa-miR-3672, hsa-miR-3674, hsa-miR-3675-3p, hsa-miR-3675-5p, hsa-miR-3677-5p, hsa-miR-3678-3p, hsa-miR-3678-5p, hsa-miR-3679-3p, hsa-miR-3679-5p, hsa-miR-3680-3p, hsa-miR-3681-3p, hsa-miR-3685, hsa-miR-3686, hsa-miR-3688-3p, hsa-miR-3688-5p, hsa-miR-3689a-3p, hsa-miR-3689b-3p, hsa-miR-3689c, hsa-miR-3689d, hsa-miR-369-3p, hsa-miR-3691-5p, hsa-miR-3692-3p,
hsa-miR-370-3p, hsa-miR-370-5p, hsa-miR-3714, hsa-miR-371a-5p, hsa-miR-371b-5p, hsa-miR-372-3p, hsa-miR-372-5p, hsa-miR-373-3p, hsa-miR-373-5p, hsa-miR-374a-3p, hsa-miR-374a-5p, hsa-miR-374b-3p, hsa-miR-374b-5p, hsa-miR-374c-3p, hsa-miR-374c-5p, hsa-miR-376b-5p, hsa-miR-376c-5p, hsa-miR-377-3p, hsa-miR-378a-3p, hsa-miR-378a-5p, hsa-miR-378g, hsa-miR-379-5p, hsa-miR-381-3p, hsa-miR-383-3p, hsa-miR-383-5p,
hsa-miR-3909, hsa-miR-3910, hsa-miR-3911, hsa-miR-3913-5p, hsa-miR-3915, hsa-miR-3917, hsa-miR-3918, hsa-miR-3922-3p, hsa-miR-3922-5p, hsa-miR-3924, hsa-miR-3925-3p, hsa-miR-3926, hsa-miR-3927-3p, hsa-miR-3928-3p, hsa-miR-3928-5p, hsa-miR-3929, hsa-miR-3934-3p, hsa-miR-3934-5p, hsa-miR-3940-3p, hsa-miR-3940-5p, hsa-miR-3941, hsa-miR-3942-3p, hsa-miR-3944-5p, hsa-miR-3972, hsa-miR-3973,
hsa-miR-3976, hsa-miR-409-3p, hsa-miR-410-3p, hsa-miR-410-5p, hsa-miR-412-3p, hsa-miR-423-3p, hsa-miR-423-5p, hsa-miR-424-5p, hsa-miR-425-3p, hsa-miR-425-5p, hsa-miR-4252, hsa-miR-4256, hsa-miR-4257, hsa-miR-4258, hsa-miR-4260, hsa-miR-4261, hsa-miR-4262, hsa-miR-4263, hsa-miR-4265, hsa-miR-4266, hsa-miR-4267, hsa-miR-4268, hsa-miR-4270, hsa-miR-4271, hsa-miR-4272,
hsa-miR-4275, hsa-miR-4276, hsa-miR-4279, hsa-miR-4281, hsa-miR-4282, hsa-miR-4284, hsa-miR-4286, hsa-miR-4287, hsa-miR-429, hsa-miR-4290, hsa-miR-4294, hsa-miR-4295, hsa-miR-4296, hsa-miR-4298, hsa-miR-4300, hsa-miR-4301, hsa-miR-4302, hsa-miR-4305, hsa-miR-4306, hsa-miR-4307, hsa-miR-4309, hsa-miR-431-5p, hsa-miR-4310, hsa-miR-4311, hsa-miR-4312,
hsa-miR-4314, hsa-miR-4316, hsa-miR-4318, hsa-miR-4319, hsa-miR-4320, hsa-miR-4322, hsa-miR-4323, hsa-miR-4325, hsa-miR-4326, hsa-miR-4327, hsa-miR-4328, hsa-miR-4329, hsa-miR-433-3p, hsa-miR-4418, hsa-miR-4421, hsa-miR-4422, hsa-miR-4423-3p, hsa-miR-4423-5p, hsa-miR-4424, hsa-miR-4426, hsa-miR-4428, hsa-miR-4429, hsa-miR-4430, hsa-miR-4432, hsa-miR-4433a-3p,
hsa-miR-4433b-3p, hsa-miR-4433b-5p, hsa-miR-4434, hsa-miR-4435, hsa-miR-4436b-3p, hsa-miR-4438, hsa-miR-4439, hsa-miR-4441, hsa-miR-4443, hsa-miR-4446-3p, hsa-miR-4446-5p, hsa-miR-4447, hsa-miR-4448, hsa-miR-4449, hsa-miR-4450, hsa-miR-4451, hsa-miR-4453, hsa-miR-4457, hsa-miR-4458, hsa-miR-4463, hsa-miR-4465, hsa-miR-4466, hsa-miR-4468, hsa-miR-4469, hsa-miR-4471,
hsa-miR-4472, hsa-miR-4474-3p, hsa-miR-4475, hsa-miR-4476, hsa-miR-4477a, hsa-miR-4477b, hsa-miR-4478, hsa-miR-448, hsa-miR-4481, hsa-miR-4482-3p, hsa-miR-4483, hsa-miR-4484, hsa-miR-4485-5p, hsa-miR-4486, hsa-miR-4487, hsa-miR-4488, hsa-miR-4489, hsa-miR-4490, hsa-miR-4492, hsa-miR-4494, hsa-miR-4495, hsa-miR-4496, hsa-miR-4497, hsa-miR-4498, hsa-miR-449a,
hsa-miR-449b-5p, hsa-miR-449c-5p, hsa-miR-4500, hsa-miR-4501, hsa-miR-4504, hsa-miR-4505, hsa-miR-4507, hsa-miR-450a-1-3p, hsa-miR-450a-2-3p, hsa-miR-450b-5p, hsa-miR-4510, hsa-miR-4513, hsa-miR-4514, hsa-miR-4515, hsa-miR-4516, hsa-miR-4517, hsa-miR-451b, hsa-miR-452-5p, hsa-miR-4522, hsa-miR-4524a-3p, hsa-miR-4524a-5p, hsa-miR-4524b-3p, hsa-miR-4524b-5p, hsa-miR-4526, hsa-miR-4528,
hsa-miR-4530, hsa-miR-4531, hsa-miR-4534, hsa-miR-4536-5p, hsa-miR-4537, hsa-miR-4538, hsa-miR-454-3p, hsa-miR-454-5p, hsa-miR-455-3p, hsa-miR-4632-3p, hsa-miR-4632-5p, hsa-miR-4633-3p, hsa-miR-4635, hsa-miR-4638-5p, hsa-miR-4639-3p, hsa-miR-4640-3p, hsa-miR-4642, hsa-miR-4644, hsa-miR-4646-3p, hsa-miR-4646-5p, hsa-miR-4647, hsa-miR-4648, hsa-miR-4649-3p, hsa-miR-4649-5p, hsa-miR-4650-3p,
hsa-miR-4652-3p, hsa-miR-4652-5p, hsa-miR-4654, hsa-miR-4656, hsa-miR-4659a-3p, hsa-miR-4659b-3p, hsa-miR-4660, hsa-miR-4662b, hsa-miR-4663, hsa-miR-4666a-3p, hsa-miR-4666a-5p, hsa-miR-4666b, hsa-miR-4667-3p, hsa-miR-4668-5p, hsa-miR-4671-3p, hsa-miR-4675, hsa-miR-4676-5p, hsa-miR-4678, hsa-miR-4683, hsa-miR-4684-5p, hsa-miR-4685-3p, hsa-miR-4685-5p, hsa-miR-4686, hsa-miR-4687-5p, hsa-miR-4688,
hsa-miR-4689, hsa-miR-4690-5p, hsa-miR-4691-3p, hsa-miR-4691-5p, hsa-miR-4692, hsa-miR-4693-3p, hsa-miR-4693-5p, hsa-miR-4695-5p, hsa-miR-4696, hsa-miR-4697-5p, hsa-miR-4698, hsa-miR-4701-3p, hsa-miR-4701-5p, hsa-miR-4703-3p, hsa-miR-4704-5p, hsa-miR-4708-5p, hsa-miR-4709-3p, hsa-miR-4710, hsa-miR-4711-3p, hsa-miR-4712-3p, hsa-miR-4716-3p, hsa-miR-4717-3p, hsa-miR-4719, hsa-miR-4720-3p, hsa-miR-4722-3p,
hsa-miR-4722-5p, hsa-miR-4723-3p, hsa-miR-4725-3p, hsa-miR-4725-5p, hsa-miR-4726-3p, hsa-miR-4727-5p, hsa-miR-4728-3p, hsa-miR-4728-5p, hsa-miR-4729, hsa-miR-4731-3p, hsa-miR-4731-5p, hsa-miR-4732-3p, hsa-miR-4733-3p, hsa-miR-4733-5p, hsa-miR-4735-5p, hsa-miR-4736, hsa-miR-4738-3p, hsa-miR-4739, hsa-miR-4741, hsa-miR-4742-3p, hsa-miR-4743-5p, hsa-miR-4744, hsa-miR-4745-5p, hsa-miR-4746-5p, hsa-miR-4747-3p,
hsa-miR-4747-5p, hsa-miR-4750-3p, hsa-miR-4751, hsa-miR-4752, hsa-miR-4753-3p, hsa-miR-4753-5p, hsa-miR-4754, hsa-miR-4755-5p, hsa-miR-4756-5p, hsa-miR-4760-3p, hsa-miR-4761-3p, hsa-miR-4761-5p, hsa-miR-4762-3p, hsa-miR-4762-5p, hsa-miR-4763-3p, hsa-miR-4763-5p, hsa-miR-4764-3p, hsa-miR-4766-5p, hsa-miR-4768-3p, hsa-miR-4768-5p, hsa-miR-4769-5p, hsa-miR-4770, hsa-miR-4772-3p, hsa-miR-4774-3p, hsa-miR-4774-5p,
hsa-miR-4775, hsa-miR-4776-3p, hsa-miR-4778-3p, hsa-miR-4778-5p, hsa-miR-4779, hsa-miR-4780, hsa-miR-4783-3p, hsa-miR-4784, hsa-miR-4785, hsa-miR-4786-5p, hsa-miR-4787-5p, hsa-miR-4789-3p, hsa-miR-4789-5p, hsa-miR-4790-3p, hsa-miR-4793-3p, hsa-miR-4795-3p, hsa-miR-4795-5p, hsa-miR-4796-3p, hsa-miR-4797-3p, hsa-miR-4797-5p, hsa-miR-4799-5p, hsa-miR-4801, hsa-miR-4802-5p, hsa-miR-483-3p, hsa-miR-484,
hsa-miR-485-3p, hsa-miR-485-5p, hsa-miR-486-3p, hsa-miR-487a-3p, hsa-miR-490-3p, hsa-miR-490-5p, hsa-miR-493-3p, hsa-miR-493-5p, hsa-miR-494-5p, hsa-miR-495-3p, hsa-miR-497-5p, hsa-miR-498-5p, hsa-miR-4999-5p, hsa-miR-499a-5p, hsa-miR-5001-3p, hsa-miR-5001-5p, hsa-miR-5002-3p, hsa-miR-5002-5p, hsa-miR-5006-3p, hsa-miR-5006-5p, hsa-miR-5007-3p, hsa-miR-5007-5p, hsa-miR-5008-3p, hsa-miR-5008-5p, hsa-miR-5009-5p,
hsa-miR-500a-3p, hsa-miR-500a-5p, hsa-miR-501-3p, hsa-miR-5010-3p, hsa-miR-5011-3p, hsa-miR-5011-5p, hsa-miR-502-3p, hsa-miR-502-5p, hsa-miR-503-3p, hsa-miR-503-5p, hsa-miR-504-3p, hsa-miR-504-5p, hsa-miR-505-3p, hsa-miR-505-5p, hsa-miR-506-3p, hsa-miR-507, hsa-miR-508-3p, hsa-miR-508-5p, hsa-miR-5087, hsa-miR-5088-3p, hsa-miR-5088-5p, hsa-miR-5089-5p, hsa-miR-509-3-5p, hsa-miR-509-3p, hsa-miR-509-5p,
hsa-miR-510-3p, hsa-miR-510-5p, hsa-miR-5100, hsa-miR-511-3p, hsa-miR-511-5p, hsa-miR-512-3p, hsa-miR-512-5p, hsa-miR-513a-5p, hsa-miR-514a-5p, hsa-miR-517-5p, hsa-miR-517a-3p, hsa-miR-517c-3p, hsa-miR-5186, hsa-miR-5187-3p, hsa-miR-5189-3p, hsa-miR-5189-5p, hsa-miR-518a-5p, hsa-miR-5190, hsa-miR-5191, hsa-miR-5192, hsa-miR-5193, hsa-miR-5194, hsa-miR-5196-3p, hsa-miR-5196-5p, hsa-miR-5197-3p,
hsa-miR-519d-3p, hsa-miR-520a-3p, hsa-miR-520b-3p, hsa-miR-520c-3p, hsa-miR-520d-3p, hsa-miR-520d-5p, hsa-miR-520e-3p, hsa-miR-520f-5p, hsa-miR-520g-3p, hsa-miR-520h, hsa-miR-522-3p, hsa-miR-524-5p, hsa-miR-526b-3p, hsa-miR-526b-5p, hsa-miR-527, hsa-miR-539-3p, hsa-miR-539-5p, hsa-miR-541-3p, hsa-miR-542-3p, hsa-miR-542-5p, hsa-miR-543, hsa-miR-544a, hsa-miR-545-3p, hsa-miR-545-5p, hsa-miR-548a-5p,
hsa-miR-548aa, hsa-miR-548ab, hsa-miR-548ac, hsa-miR-548ad-5p, hsa-miR-548ae-3p, hsa-miR-548ae-5p, hsa-miR-548ah-3p, hsa-miR-548ah-5p, hsa-miR-548aj-3p, hsa-miR-548aj-5p, hsa-miR-548ak, hsa-miR-548am-3p, hsa-miR-548am-5p, hsa-miR-548an, hsa-miR-548ap-3p, hsa-miR-548ap-5p, hsa-miR-548aq-3p, hsa-miR-548aq-5p, hsa-miR-548ar-5p, hsa-miR-548as-3p, hsa-miR-548as-5p, hsa-miR-548at-3p, hsa-miR-548at-5p, hsa-miR-548au-3p, hsa-miR-548au-5p,
hsa-miR-548av-5p, hsa-miR-548aw, hsa-miR-548ay-3p, hsa-miR-548ay-5p, hsa-miR-548az-5p, hsa-miR-548b-5p, hsa-miR-548bb-3p, hsa-miR-548bb-5p, hsa-miR-548c-3p, hsa-miR-548c-5p, hsa-miR-548d-3p, hsa-miR-548d-5p, hsa-miR-548e-5p, hsa-miR-548f-5p, hsa-miR-548g-5p, hsa-miR-548h-3p, hsa-miR-548h-5p, hsa-miR-548i, hsa-miR-548j-3p, hsa-miR-548j-5p, hsa-miR-548k, hsa-miR-548l, hsa-miR-548n, hsa-miR-548o-5p, hsa-miR-548s,
hsa-miR-548t-3p, hsa-miR-548t-5p, hsa-miR-548u, hsa-miR-548v, hsa-miR-548w, hsa-miR-548x-3p, hsa-miR-548x-5p, hsa-miR-548y, hsa-miR-548z, hsa-miR-549a-3p, hsa-miR-550a-3-5p, hsa-miR-550a-5p, hsa-miR-550b-2-5p, hsa-miR-551b-5p, hsa-miR-552-3p, hsa-miR-552-5p, hsa-miR-554, hsa-miR-556-3p, hsa-miR-557, hsa-miR-5571-5p, hsa-miR-5572, hsa-miR-5579-3p, hsa-miR-558, hsa-miR-5580-3p, hsa-miR-5582-3p,
hsa-miR-5582-5p, hsa-miR-5583-3p, hsa-miR-5586-3p, hsa-miR-5587-5p, hsa-miR-5588-3p, hsa-miR-5589-3p, hsa-miR-5589-5p, hsa-miR-559, hsa-miR-5590-3p, hsa-miR-5591-5p, hsa-miR-561-5p, hsa-miR-564, hsa-miR-567, hsa-miR-568, hsa-miR-5680, hsa-miR-5681a, hsa-miR-5682, hsa-miR-5683, hsa-miR-5684, hsa-miR-5688, hsa-miR-5689, hsa-miR-5690, hsa-miR-5691, hsa-miR-5692a, hsa-miR-5692b,
hsa-miR-5692c, hsa-miR-5693, hsa-miR-5694, hsa-miR-5696, hsa-miR-5697, hsa-miR-5698, hsa-miR-5699-3p, hsa-miR-570-3p, hsa-miR-5700, hsa-miR-5701, hsa-miR-5703, hsa-miR-573, hsa-miR-574-3p, hsa-miR-574-5p, hsa-miR-575, hsa-miR-576-3p, hsa-miR-576-5p, hsa-miR-578, hsa-miR-5787, hsa-miR-579-3p, hsa-miR-580-5p, hsa-miR-581, hsa-miR-582-5p, hsa-miR-583, hsa-miR-584-5p,
hsa-miR-585-5p, hsa-miR-586, hsa-miR-588, hsa-miR-589-3p, hsa-miR-589-5p, hsa-miR-590-3p, hsa-miR-593-3p, hsa-miR-593-5p, hsa-miR-598-5p, hsa-miR-600, hsa-miR-601, hsa-miR-603, hsa-miR-605-3p, hsa-miR-605-5p, hsa-miR-606, hsa-miR-6069, hsa-miR-607, hsa-miR-6071, hsa-miR-6072, hsa-miR-6073, hsa-miR-6074, hsa-miR-6077, hsa-miR-6079, hsa-miR-6081, hsa-miR-6083,
hsa-miR-6085, hsa-miR-6088, hsa-miR-6089, hsa-miR-6090, hsa-miR-612, hsa-miR-6124, hsa-miR-6127, hsa-miR-6128, hsa-miR-6129, hsa-miR-613, hsa-miR-6130, hsa-miR-6131, hsa-miR-6132, hsa-miR-6133, hsa-miR-6134, hsa-miR-615-3p, hsa-miR-615-5p, hsa-miR-616-5p, hsa-miR-6165, hsa-miR-619-3p, hsa-miR-619-5p, hsa-miR-620, hsa-miR-622, hsa-miR-623, hsa-miR-624-3p,
hsa-miR-625-5p, hsa-miR-627-3p, hsa-miR-633, hsa-miR-634, hsa-miR-640, hsa-miR-641, hsa-miR-642a-3p, hsa-miR-642a-5p, hsa-miR-642b-3p, hsa-miR-644a, hsa-miR-645, hsa-miR-646, hsa-miR-6499-3p, hsa-miR-6499-5p, hsa-miR-650, hsa-miR-6500-3p, hsa-miR-6500-5p, hsa-miR-6501-3p, hsa-miR-6501-5p, hsa-miR-6504-3p, hsa-miR-6505-5p, hsa-miR-6506-5p, hsa-miR-6507-5p, hsa-miR-651-3p, hsa-miR-651-5p,
hsa-miR-6510-5p, hsa-miR-6511a-5p, hsa-miR-6512-3p, hsa-miR-6512-5p, hsa-miR-6513-3p, hsa-miR-6513-5p, hsa-miR-6514-3p, hsa-miR-6514-5p, hsa-miR-6515-3p, hsa-miR-6515-5p, hsa-miR-6516-5p, hsa-miR-652-3p, hsa-miR-653-5p, hsa-miR-654-5p, hsa-miR-655-3p, hsa-miR-655-5p, hsa-miR-657, hsa-miR-658, hsa-miR-660-3p, hsa-miR-661, hsa-miR-664a-3p, hsa-miR-664b-3p, hsa-miR-664b-5p, hsa-miR-665, hsa-miR-668-5p,
hsa-miR-670-3p, hsa-miR-670-5p, hsa-miR-671-5p, hsa-miR-6716-5p, hsa-miR-6719-3p, hsa-miR-6720-3p, hsa-miR-6720-5p, hsa-miR-6722-3p, hsa-miR-6722-5p, hsa-miR-6724-5p, hsa-miR-6726-5p, hsa-miR-6727-3p, hsa-miR-6728-3p, hsa-miR-6729-5p, hsa-miR-6730-3p, hsa-miR-6731-5p, hsa-miR-6733-3p, hsa-miR-6734-3p, hsa-miR-6734-5p, hsa-miR-6735-5p, hsa-miR-6736-3p, hsa-miR-6736-5p, hsa-miR-6737-3p, hsa-miR-6738-3p, hsa-miR-6738-5p,
hsa-miR-6740-3p, hsa-miR-6740-5p, hsa-miR-6741-3p, hsa-miR-6741-5p, hsa-miR-6742-3p, hsa-miR-6742-5p, hsa-miR-6743-5p, hsa-miR-6744-5p, hsa-miR-6745, hsa-miR-6746-5p, hsa-miR-6747-3p, hsa-miR-6748-3p, hsa-miR-6748-5p, hsa-miR-6749-3p, hsa-miR-675-5p, hsa-miR-6750-3p, hsa-miR-6753-5p, hsa-miR-6754-3p, hsa-miR-6754-5p, hsa-miR-6755-3p, hsa-miR-6756-5p, hsa-miR-6758-3p, hsa-miR-6758-5p, hsa-miR-6759-5p, hsa-miR-676-3p,
hsa-miR-676-5p, hsa-miR-6760-3p, hsa-miR-6760-5p, hsa-miR-6761-3p, hsa-miR-6762-3p, hsa-miR-6762-5p, hsa-miR-6763-5p, hsa-miR-6764-5p, hsa-miR-6765-3p, hsa-miR-6766-5p, hsa-miR-6768-3p, hsa-miR-6768-5p, hsa-miR-6769a-3p, hsa-miR-6769a-5p, hsa-miR-6769b-3p, hsa-miR-6769b-5p, hsa-miR-6770-5p, hsa-miR-6771-3p, hsa-miR-6771-5p, hsa-miR-6772-3p, hsa-miR-6773-5p, hsa-miR-6775-3p, hsa-miR-6776-5p, hsa-miR-6777-3p, hsa-miR-6777-5p,
hsa-miR-6778-3p, hsa-miR-6778-5p, hsa-miR-6779-3p, hsa-miR-6779-5p, hsa-miR-6780a-3p, hsa-miR-6780a-5p, hsa-miR-6780b-3p, hsa-miR-6780b-5p, hsa-miR-6781-5p, hsa-miR-6782-5p, hsa-miR-6783-3p, hsa-miR-6783-5p, hsa-miR-6785-5p, hsa-miR-6786-5p, hsa-miR-6787-3p, hsa-miR-6788-5p, hsa-miR-6790-3p, hsa-miR-6791-3p, hsa-miR-6792-3p, hsa-miR-6793-3p, hsa-miR-6793-5p, hsa-miR-6794-3p, hsa-miR-6794-5p, hsa-miR-6795-3p, hsa-miR-6796-5p,
hsa-miR-6797-5p, hsa-miR-6798-5p, hsa-miR-6799-5p, hsa-miR-6800-3p, hsa-miR-6800-5p, hsa-miR-6802-5p, hsa-miR-6804-3p, hsa-miR-6805-3p, hsa-miR-6805-5p, hsa-miR-6806-3p, hsa-miR-6807-5p, hsa-miR-6808-5p, hsa-miR-6809-3p, hsa-miR-6810-5p, hsa-miR-6811-3p, hsa-miR-6812-3p, hsa-miR-6813-5p, hsa-miR-6814-5p, hsa-miR-6815-5p, hsa-miR-6817-3p, hsa-miR-6818-3p, hsa-miR-6818-5p, hsa-miR-6820-3p, hsa-miR-6821-3p, hsa-miR-6821-5p,
hsa-miR-6822-3p, hsa-miR-6823-5p, hsa-miR-6824-5p, hsa-miR-6825-3p, hsa-miR-6825-5p, hsa-miR-6826-3p, hsa-miR-6826-5p, hsa-miR-6827-5p, hsa-miR-6828-3p, hsa-miR-6828-5p, hsa-miR-6829-3p, hsa-miR-6829-5p, hsa-miR-6830-3p, hsa-miR-6830-5p, hsa-miR-6831-3p, hsa-miR-6831-5p, hsa-miR-6832-3p, hsa-miR-6832-5p, hsa-miR-6833-3p, hsa-miR-6834-5p, hsa-miR-6836-3p, hsa-miR-6836-5p, hsa-miR-6837-5p, hsa-miR-6838-3p, hsa-miR-6838-5p,
hsa-miR-6839-3p, hsa-miR-6840-3p, hsa-miR-6843-3p, hsa-miR-6845-3p, hsa-miR-6845-5p, hsa-miR-6846-5p, hsa-miR-6847-5p, hsa-miR-6848-3p, hsa-miR-6848-5p, hsa-miR-6849-3p, hsa-miR-6850-3p, hsa-miR-6851-3p, hsa-miR-6851-5p, hsa-miR-6852-3p, hsa-miR-6852-5p, hsa-miR-6855-3p, hsa-miR-6856-5p, hsa-miR-6857-3p, hsa-miR-6857-5p, hsa-miR-6858-3p, hsa-miR-6858-5p, hsa-miR-6860, hsa-miR-6861-5p, hsa-miR-6864-3p, hsa-miR-6865-5p,
hsa-miR-6866-3p, hsa-miR-6867-3p, hsa-miR-6867-5p, hsa-miR-6868-3p, hsa-miR-6869-5p, hsa-miR-6870-3p, hsa-miR-6871-3p, hsa-miR-6871-5p, hsa-miR-6873-3p, hsa-miR-6873-5p, hsa-miR-6875-3p, hsa-miR-6875-5p, hsa-miR-6876-5p, hsa-miR-6878-3p, hsa-miR-6878-5p, hsa-miR-6879-5p, hsa-miR-6880-5p, hsa-miR-6881-3p, hsa-miR-6882-3p, hsa-miR-6883-3p, hsa-miR-6883-5p, hsa-miR-6884-5p, hsa-miR-6885-3p, hsa-miR-6886-3p, hsa-miR-6887-3p,
hsa-miR-6889-3p, hsa-miR-6889-5p, hsa-miR-6890-3p, hsa-miR-6891-3p, hsa-miR-6891-5p, hsa-miR-6892-3p, hsa-miR-6893-3p, hsa-miR-6893-5p, hsa-miR-6894-5p, hsa-miR-6895-3p, hsa-miR-7-1-3p, hsa-miR-7-2-3p, hsa-miR-7-5p, hsa-miR-7106-3p, hsa-miR-7106-5p, hsa-miR-7107-5p, hsa-miR-7108-5p, hsa-miR-7110-3p, hsa-miR-7111-3p, hsa-miR-7112-5p, hsa-miR-7113-3p, hsa-miR-7113-5p, hsa-miR-7114-5p, hsa-miR-7150, hsa-miR-7151-3p,
hsa-miR-7151-5p, hsa-miR-7152-3p, hsa-miR-7152-5p, hsa-miR-7153-3p, hsa-miR-7153-5p, hsa-miR-7154-3p, hsa-miR-7155-3p, hsa-miR-7156-3p, hsa-miR-7157-3p, hsa-miR-7157-5p, hsa-miR-7159-3p, hsa-miR-7160-5p, hsa-miR-7161-5p, hsa-miR-718, hsa-miR-744-3p, hsa-miR-758-5p, hsa-miR-759, hsa-miR-760, hsa-miR-762, hsa-miR-764, hsa-miR-765, hsa-miR-766-3p, hsa-miR-766-5p, hsa-miR-767-5p, hsa-miR-769-5p,
hsa-miR-7703, hsa-miR-7706, hsa-miR-7843-3p, hsa-miR-7843-5p, hsa-miR-7844-5p, hsa-miR-7847-3p, hsa-miR-7849-3p, hsa-miR-7850-5p, hsa-miR-7851-3p, hsa-miR-7852-3p, hsa-miR-7853-5p, hsa-miR-7856-5p, hsa-miR-7977, hsa-miR-802, hsa-miR-8052, hsa-miR-8054, hsa-miR-8055, hsa-miR-8056, hsa-miR-8058, hsa-miR-8059, hsa-miR-8063, hsa-miR-8064, hsa-miR-8065, hsa-miR-8068, hsa-miR-8070,
hsa-miR-8071, hsa-miR-8076, hsa-miR-8077, hsa-miR-8082, hsa-miR-8083, hsa-miR-8085, hsa-miR-8087, hsa-miR-8485, hsa-miR-873-3p, hsa-miR-873-5p, hsa-miR-874-3p, hsa-miR-874-5p, hsa-miR-875-3p, hsa-miR-876-5p, hsa-miR-877-3p, hsa-miR-877-5p, hsa-miR-885-3p, hsa-miR-885-5p, hsa-miR-887-5p, hsa-miR-889-3p, hsa-miR-891a-3p, hsa-miR-892a, hsa-miR-892c-5p, hsa-miR-9-3p, hsa-miR-9-5p,
hsa-miR-920, hsa-miR-921, hsa-miR-924, hsa-miR-92a-2-5p, hsa-miR-92a-3p, hsa-miR-92b-3p, hsa-miR-93-3p, hsa-miR-93-5p, hsa-miR-935, hsa-miR-938, hsa-miR-939-3p, hsa-miR-939-5p, hsa-miR-940, hsa-miR-941, hsa-miR-942-3p, hsa-miR-942-5p, hsa-miR-944, hsa-miR-95-5p, hsa-miR-9500, hsa-miR-96-3p, hsa-miR-96-5p, hsa-miR-98-3p, hsa-miR-98-5p
